Organism: Mus musculus (genes given as human orthologs)
Source: Harmonizome dataset MPO Gene-Phenotype Associations
Set type: phenotype
Association: gene-phenotype associations from phenotyping studies of knockout mice
Measurement: association by various assays depending on phenotype

Genes (7):
ATP7A, FBN1, FUT8, KL, MMP14, RAB38, TLR4

Gene set: dilated pulmonary alveolar ducts
expansion or widening of the lumens of the respiratory conducting tubes distal to the respiratory bronchiole that lead to the alveolar sacs and the alveoli (Mammalian Phenotype Ontology, MP_0010908)
Link: http://www.informatics.jax.org/searches/Phat.cgi?id=MP:0010908
